KAT6B (lysine acetyltransferase 6B)
Homo sapiens, TransmiR v3, ChIP-seq

Level 1: binding at a predicted promoter (374):
hsa-let-7a-3, hsa-let-7b, hsa-mir-1-1, hsa-mir-10392, hsa-mir-10394, hsa-mir-10395, hsa-mir-10396a, hsa-mir-10396b, hsa-mir-10397, hsa-mir-10398, hsa-mir-10399, hsa-mir-10400, hsa-mir-10401, hsa-mir-10522, hsa-mir-10523, hsa-mir-10525, hsa-mir-10a, hsa-mir-11181, hsa-mir-1179, hsa-mir-1180, hsa-mir-1184-1, hsa-mir-1184-2, hsa-mir-1184-3, hsa-mir-1205, hsa-mir-1206,
hsa-mir-1207, hsa-mir-12114, hsa-mir-12115, hsa-mir-12116, hsa-mir-12119, hsa-mir-12121, hsa-mir-12122, hsa-mir-12127, hsa-mir-12128, hsa-mir-12129, hsa-mir-12130, hsa-mir-12132, hsa-mir-12133, hsa-mir-12135, hsa-mir-1225, hsa-mir-1229, hsa-mir-1231, hsa-mir-1234, hsa-mir-1238, hsa-mir-124-1, hsa-mir-124-3, hsa-mir-1243, hsa-mir-1250, hsa-mir-1253, hsa-mir-1255b-2,
hsa-mir-126, hsa-mir-1271, hsa-mir-1272, hsa-mir-1273h, hsa-mir-1284, hsa-mir-1288, hsa-mir-1289-1, hsa-mir-129-2, hsa-mir-1301, hsa-mir-1302-10, hsa-mir-1302-2, hsa-mir-1302-3, hsa-mir-1302-9, hsa-mir-1303, hsa-mir-132, hsa-mir-133a-2, hsa-mir-135b, hsa-mir-137, hsa-mir-138-1, hsa-mir-139, hsa-mir-146b, hsa-mir-1470, hsa-mir-149, hsa-mir-153-2, hsa-mir-1538,
hsa-mir-15a, hsa-mir-15b, hsa-mir-16-1, hsa-mir-16-2, hsa-mir-1843, hsa-mir-1908, hsa-mir-190a, hsa-mir-191, hsa-mir-196b, hsa-mir-197, hsa-mir-1976, hsa-mir-198, hsa-mir-199b, hsa-mir-204, hsa-mir-210, hsa-mir-212, hsa-mir-218-2, hsa-mir-219a-1, hsa-mir-224, hsa-mir-2355, hsa-mir-23b, hsa-mir-23c, hsa-mir-24-1, hsa-mir-2682, hsa-mir-26a-1,
hsa-mir-26b, hsa-mir-27b, hsa-mir-28, hsa-mir-3085, hsa-mir-3124, hsa-mir-3127, hsa-mir-3131, hsa-mir-3134, hsa-mir-3138, hsa-mir-3150a, hsa-mir-3154, hsa-mir-3164, hsa-mir-3176, hsa-mir-3178, hsa-mir-3180-1, hsa-mir-3180-2, hsa-mir-3180-3, hsa-mir-3180-4, hsa-mir-3180-5, hsa-mir-3183, hsa-mir-3188, hsa-mir-3190, hsa-mir-3195, hsa-mir-32, hsa-mir-3202-1,
hsa-mir-320b-1, hsa-mir-320e, hsa-mir-338, hsa-mir-339, hsa-mir-342, hsa-mir-34a, hsa-mir-3610, hsa-mir-3613, hsa-mir-3616, hsa-mir-3619, hsa-mir-3620, hsa-mir-3621, hsa-mir-3622a, hsa-mir-3648-1, hsa-mir-3648-2, hsa-mir-3649, hsa-mir-3650, hsa-mir-3657, hsa-mir-3661, hsa-mir-3664, hsa-mir-3665, hsa-mir-3678, hsa-mir-3714, hsa-mir-378a, hsa-mir-3908,
hsa-mir-3915, hsa-mir-3919, hsa-mir-3921, hsa-mir-3927, hsa-mir-3935, hsa-mir-3944, hsa-mir-3975, hsa-mir-425, hsa-mir-4296, hsa-mir-4304, hsa-mir-4320, hsa-mir-4322, hsa-mir-4326, hsa-mir-4439, hsa-mir-4442, hsa-mir-4464, hsa-mir-4466, hsa-mir-4473, hsa-mir-4474, hsa-mir-4480, hsa-mir-4486, hsa-mir-4488, hsa-mir-4497, hsa-mir-449a, hsa-mir-449b,
hsa-mir-449c, hsa-mir-4501, hsa-mir-4505, hsa-mir-4514, hsa-mir-4515, hsa-mir-452, hsa-mir-4520-2, hsa-mir-4522, hsa-mir-4525, hsa-mir-4526, hsa-mir-455, hsa-mir-4635, hsa-mir-4636, hsa-mir-4637, hsa-mir-4638, hsa-mir-4640, hsa-mir-4648, hsa-mir-4660, hsa-mir-4669, hsa-mir-4674, hsa-mir-4676, hsa-mir-4677, hsa-mir-4678, hsa-mir-4681, hsa-mir-4683,
hsa-mir-4684, hsa-mir-4692, hsa-mir-4696, hsa-mir-4697, hsa-mir-4700, hsa-mir-4709, hsa-mir-4712, hsa-mir-4714, hsa-mir-4724, hsa-mir-4728, hsa-mir-4731, hsa-mir-4734, hsa-mir-4740, hsa-mir-4746, hsa-mir-4750, hsa-mir-4754, hsa-mir-4757, hsa-mir-4760, hsa-mir-4763, hsa-mir-4767, hsa-mir-4768, hsa-mir-4771-2, hsa-mir-4774, hsa-mir-4784, hsa-mir-4785,
hsa-mir-4793, hsa-mir-4794, hsa-mir-4796, hsa-mir-4800, hsa-mir-4801, hsa-mir-4802, hsa-mir-483, hsa-mir-486-1, hsa-mir-5002, hsa-mir-5004, hsa-mir-5008, hsa-mir-505, hsa-mir-5188, hsa-mir-5189, hsa-mir-5190, hsa-mir-548ak, hsa-mir-548am, hsa-mir-548ar, hsa-mir-548au, hsa-mir-548e, hsa-mir-548f-1, hsa-mir-548f-2, hsa-mir-548f-3, hsa-mir-548f-5, hsa-mir-548n,
hsa-mir-548s, hsa-mir-548v, hsa-mir-5572, hsa-mir-5580, hsa-mir-5587, hsa-mir-561, hsa-mir-563, hsa-mir-568, hsa-mir-5680, hsa-mir-5688, hsa-mir-569, hsa-mir-5692c-2, hsa-mir-5693, hsa-mir-5696, hsa-mir-5699, hsa-mir-5703, hsa-mir-5707, hsa-mir-574, hsa-mir-576, hsa-mir-582, hsa-mir-585, hsa-mir-595, hsa-mir-604, hsa-mir-605, hsa-mir-607,
hsa-mir-6081, hsa-mir-6083, hsa-mir-6089-1, hsa-mir-6090, hsa-mir-611, hsa-mir-6129, hsa-mir-613, hsa-mir-6131, hsa-mir-615, hsa-mir-616, hsa-mir-6165, hsa-mir-617, hsa-mir-618, hsa-mir-619, hsa-mir-620, hsa-mir-624, hsa-mir-626, hsa-mir-634, hsa-mir-641, hsa-mir-6501, hsa-mir-6504, hsa-mir-6505, hsa-mir-6511a-2, hsa-mir-6516, hsa-mir-6529,
hsa-mir-657, hsa-mir-659, hsa-mir-661, hsa-mir-663a, hsa-mir-670, hsa-mir-6716, hsa-mir-6717, hsa-mir-6720, hsa-mir-6724-1, hsa-mir-6724-2, hsa-mir-6724-3, hsa-mir-6724-4, hsa-mir-6730, hsa-mir-6753, hsa-mir-6754, hsa-mir-6756, hsa-mir-6757, hsa-mir-6759, hsa-mir-6760, hsa-mir-6763, hsa-mir-6764, hsa-mir-6768, hsa-mir-6770-2, hsa-mir-6773, hsa-mir-6794,
hsa-mir-6796, hsa-mir-6797, hsa-mir-6808, hsa-mir-6810, hsa-mir-6815, hsa-mir-6821, hsa-mir-6838, hsa-mir-6841, hsa-mir-6842, hsa-mir-6845, hsa-mir-6849, hsa-mir-6859-2, hsa-mir-6860, hsa-mir-6869, hsa-mir-6871, hsa-mir-6876, hsa-mir-6880, hsa-mir-6881, hsa-mir-6886, hsa-mir-6892, hsa-mir-7-2, hsa-mir-7107, hsa-mir-7109, hsa-mir-7110, hsa-mir-7112,
hsa-mir-7155, hsa-mir-7156, hsa-mir-718, hsa-mir-765, hsa-mir-766, hsa-mir-7703, hsa-mir-7845, hsa-mir-7854, hsa-mir-8063, hsa-mir-8065, hsa-mir-8073, hsa-mir-8082, hsa-mir-8085, hsa-mir-8086, hsa-mir-9-1, hsa-mir-9-2, hsa-mir-921, hsa-mir-937, hsa-mir-938, hsa-mir-939, hsa-mir-9718, hsa-mir-9851, hsa-mir-9899, hsa-mir-9903

Level 2: binding at a promoter supported by high-throughput data (584):
hsa-let-7a-1, hsa-let-7d, hsa-let-7e, hsa-let-7f-1, hsa-let-7g, hsa-let-7i, hsa-mir-101-1, hsa-mir-101-2, hsa-mir-103a-1, hsa-mir-103a-2, hsa-mir-106b, hsa-mir-107, hsa-mir-10b, hsa-mir-1178, hsa-mir-1181, hsa-mir-1182, hsa-mir-1183, hsa-mir-1199, hsa-mir-1200, hsa-mir-1204, hsa-mir-1224, hsa-mir-1226, hsa-mir-1227, hsa-mir-1233-1, hsa-mir-1233-2,
hsa-mir-1236, hsa-mir-1237, hsa-mir-1244-1, hsa-mir-1247, hsa-mir-1248, hsa-mir-1249, hsa-mir-1254-1, hsa-mir-1255a, hsa-mir-1256, hsa-mir-1258, hsa-mir-125a, hsa-mir-1262, hsa-mir-1266, hsa-mir-1267, hsa-mir-1268b, hsa-mir-1273c, hsa-mir-1273d, hsa-mir-1276, hsa-mir-1277, hsa-mir-1278, hsa-mir-128-1, hsa-mir-1281, hsa-mir-1285-1, hsa-mir-1286, hsa-mir-1289-2,
hsa-mir-1290, hsa-mir-1292, hsa-mir-1293, hsa-mir-1294, hsa-mir-1296, hsa-mir-1302-11, hsa-mir-1302-4, hsa-mir-1305, hsa-mir-1306, hsa-mir-130b, hsa-mir-1322, hsa-mir-1343, hsa-mir-140, hsa-mir-1469, hsa-mir-147b, hsa-mir-151a, hsa-mir-1537, hsa-mir-1539, hsa-mir-17, hsa-mir-181c, hsa-mir-181d, hsa-mir-182, hsa-mir-1825, hsa-mir-183, hsa-mir-185,
hsa-mir-188, hsa-mir-18a, hsa-mir-1909, hsa-mir-1910, hsa-mir-1913, hsa-mir-1914, hsa-mir-193a, hsa-mir-193b, hsa-mir-196a-1, hsa-mir-19a, hsa-mir-19b-1, hsa-mir-20a, hsa-mir-2116, hsa-mir-218-1, hsa-mir-22, hsa-mir-2276, hsa-mir-2278, hsa-mir-23a, hsa-mir-24-2, hsa-mir-2467, hsa-mir-25, hsa-mir-26a-2, hsa-mir-27a, hsa-mir-2861, hsa-mir-2909,
hsa-mir-29b-2, hsa-mir-29c, hsa-mir-301b, hsa-mir-3064, hsa-mir-30a, hsa-mir-30b, hsa-mir-30c-1, hsa-mir-30c-2, hsa-mir-30d, hsa-mir-30e, hsa-mir-31, hsa-mir-3115, hsa-mir-3116-1, hsa-mir-3120, hsa-mir-3121, hsa-mir-3122, hsa-mir-3125, hsa-mir-3128, hsa-mir-3132, hsa-mir-3133, hsa-mir-3135a, hsa-mir-3137, hsa-mir-3139, hsa-mir-3140, hsa-mir-3151,
hsa-mir-3153, hsa-mir-3155a, hsa-mir-3160-1, hsa-mir-3161, hsa-mir-3162, hsa-mir-3163, hsa-mir-3165, hsa-mir-3170, hsa-mir-3173, hsa-mir-3174, hsa-mir-3177, hsa-mir-3181, hsa-mir-3191, hsa-mir-3194, hsa-mir-3197, hsa-mir-3198-1, hsa-mir-3199-2, hsa-mir-3200, hsa-mir-320a, hsa-mir-320b-2, hsa-mir-326, hsa-mir-33a, hsa-mir-33b, hsa-mir-340, hsa-mir-345,
hsa-mir-346, hsa-mir-3605, hsa-mir-3609, hsa-mir-3611, hsa-mir-3614, hsa-mir-3615, hsa-mir-3618, hsa-mir-362, hsa-mir-3652, hsa-mir-3653, hsa-mir-3654, hsa-mir-3656, hsa-mir-3658, hsa-mir-3659, hsa-mir-365a, hsa-mir-365b, hsa-mir-3666, hsa-mir-3671, hsa-mir-3677, hsa-mir-3679, hsa-mir-3680-1, hsa-mir-3680-2, hsa-mir-3684, hsa-mir-3688-2, hsa-mir-3691,
hsa-mir-3692, hsa-mir-378d-2, hsa-mir-378g, hsa-mir-3909, hsa-mir-3912, hsa-mir-3917, hsa-mir-3922, hsa-mir-3926-1, hsa-mir-3936, hsa-mir-3938, hsa-mir-3939, hsa-mir-3940, hsa-mir-3941, hsa-mir-3942, hsa-mir-3943, hsa-mir-3960, hsa-mir-3973, hsa-mir-3978, hsa-mir-424, hsa-mir-4254, hsa-mir-4257, hsa-mir-4263, hsa-mir-4274, hsa-mir-4281, hsa-mir-4285,
hsa-mir-4292, hsa-mir-4297, hsa-mir-4301, hsa-mir-4306, hsa-mir-4308, hsa-mir-4312, hsa-mir-4315-1, hsa-mir-4317, hsa-mir-4323, hsa-mir-4329, hsa-mir-4421, hsa-mir-4422, hsa-mir-4424, hsa-mir-4427, hsa-mir-4428, hsa-mir-4434, hsa-mir-4440, hsa-mir-4441, hsa-mir-4444-1, hsa-mir-4449, hsa-mir-4452, hsa-mir-4453, hsa-mir-4459, hsa-mir-4467, hsa-mir-4469,
hsa-mir-4470, hsa-mir-4479, hsa-mir-4482, hsa-mir-4489, hsa-mir-4498, hsa-mir-4499, hsa-mir-4500, hsa-mir-4504, hsa-mir-450a-1, hsa-mir-450a-2, hsa-mir-450b, hsa-mir-4511, hsa-mir-4512, hsa-mir-4517, hsa-mir-4519, hsa-mir-4523, hsa-mir-4633, hsa-mir-4634, hsa-mir-4639, hsa-mir-4641, hsa-mir-4642, hsa-mir-4644, hsa-mir-4647, hsa-mir-4651, hsa-mir-4654,
hsa-mir-4655, hsa-mir-4657, hsa-mir-4658, hsa-mir-4659a, hsa-mir-4663, hsa-mir-4664, hsa-mir-4665, hsa-mir-4666a, hsa-mir-4667, hsa-mir-4668, hsa-mir-4671, hsa-mir-4672, hsa-mir-4673, hsa-mir-4680, hsa-mir-4685, hsa-mir-4687, hsa-mir-4688, hsa-mir-4690, hsa-mir-4691, hsa-mir-4695, hsa-mir-4698, hsa-mir-4701, hsa-mir-4713, hsa-mir-4720, hsa-mir-4722,
hsa-mir-4723, hsa-mir-4725, hsa-mir-4726, hsa-mir-4729, hsa-mir-4730, hsa-mir-4738, hsa-mir-4741, hsa-mir-4742, hsa-mir-4744, hsa-mir-4745, hsa-mir-4747, hsa-mir-4748, hsa-mir-4749, hsa-mir-4751, hsa-mir-4753, hsa-mir-4755, hsa-mir-4758, hsa-mir-4761, hsa-mir-4762, hsa-mir-4764, hsa-mir-4766, hsa-mir-4775, hsa-mir-4777, hsa-mir-4779, hsa-mir-4781,
hsa-mir-4782, hsa-mir-4786, hsa-mir-4787, hsa-mir-4795, hsa-mir-4797, hsa-mir-4798, hsa-mir-4799, hsa-mir-4803, hsa-mir-4804, hsa-mir-484, hsa-mir-491, hsa-mir-4999, hsa-mir-499a, hsa-mir-5000, hsa-mir-5001, hsa-mir-5003, hsa-mir-5006, hsa-mir-5009, hsa-mir-500a, hsa-mir-500b, hsa-mir-501, hsa-mir-5010, hsa-mir-502, hsa-mir-503, hsa-mir-504,
hsa-mir-5047, hsa-mir-5088, hsa-mir-5089, hsa-mir-5090, hsa-mir-5091, hsa-mir-5094, hsa-mir-5191, hsa-mir-5192, hsa-mir-5194, hsa-mir-532, hsa-mir-542, hsa-mir-548aa-2, hsa-mir-548ac, hsa-mir-548al, hsa-mir-548ao, hsa-mir-548aq, hsa-mir-548as, hsa-mir-548at, hsa-mir-548aw, hsa-mir-548b, hsa-mir-548c, hsa-mir-548d-1, hsa-mir-548h-3, hsa-mir-548j, hsa-mir-548k,
hsa-mir-548o-2, hsa-mir-548t, hsa-mir-548w, hsa-mir-550a-1, hsa-mir-550a-2, hsa-mir-550a-3, hsa-mir-551a, hsa-mir-551b, hsa-mir-554, hsa-mir-555, hsa-mir-556, hsa-mir-558, hsa-mir-5581, hsa-mir-5582, hsa-mir-5584, hsa-mir-5585, hsa-mir-5586, hsa-mir-5588, hsa-mir-559, hsa-mir-562, hsa-mir-564, hsa-mir-567, hsa-mir-5682, hsa-mir-5687, hsa-mir-5690,
hsa-mir-5695, hsa-mir-5706, hsa-mir-575, hsa-mir-578, hsa-mir-5787, hsa-mir-579, hsa-mir-580, hsa-mir-581, hsa-mir-583, hsa-mir-586, hsa-mir-589, hsa-mir-590, hsa-mir-591, hsa-mir-592, hsa-mir-593, hsa-mir-597, hsa-mir-600, hsa-mir-601, hsa-mir-6070, hsa-mir-6075, hsa-mir-6079, hsa-mir-6084, hsa-mir-609, hsa-mir-612, hsa-mir-6124,
hsa-mir-6125, hsa-mir-6132, hsa-mir-621, hsa-mir-623, hsa-mir-625, hsa-mir-628, hsa-mir-629, hsa-mir-630, hsa-mir-632, hsa-mir-635, hsa-mir-636, hsa-mir-637, hsa-mir-638, hsa-mir-640, hsa-mir-644a, hsa-mir-647, hsa-mir-648, hsa-mir-6500, hsa-mir-6506, hsa-mir-6508, hsa-mir-6509, hsa-mir-6511a-1, hsa-mir-6511b-1, hsa-mir-6511b-2, hsa-mir-6512,
hsa-mir-6514, hsa-mir-6515, hsa-mir-652, hsa-mir-658, hsa-mir-660, hsa-mir-664b, hsa-mir-671, hsa-mir-6726, hsa-mir-6727, hsa-mir-6728, hsa-mir-6729, hsa-mir-6732, hsa-mir-6734, hsa-mir-6736, hsa-mir-6738, hsa-mir-6739, hsa-mir-6740, hsa-mir-6741, hsa-mir-6742, hsa-mir-6743, hsa-mir-6745, hsa-mir-6746, hsa-mir-6748, hsa-mir-6749, hsa-mir-6750,
hsa-mir-6751, hsa-mir-6755, hsa-mir-6761, hsa-mir-6762, hsa-mir-6765, hsa-mir-6766, hsa-mir-6767, hsa-mir-6769a, hsa-mir-6770-1, hsa-mir-6770-3, hsa-mir-6772, hsa-mir-6774, hsa-mir-6775, hsa-mir-6776, hsa-mir-6777, hsa-mir-6778, hsa-mir-6779, hsa-mir-6780a, hsa-mir-6781, hsa-mir-6782, hsa-mir-6783, hsa-mir-6784, hsa-mir-6786, hsa-mir-6789, hsa-mir-6790,
hsa-mir-6791, hsa-mir-6792, hsa-mir-6793, hsa-mir-6795, hsa-mir-6798, hsa-mir-6799, hsa-mir-6800, hsa-mir-6801, hsa-mir-6802, hsa-mir-6803, hsa-mir-6804, hsa-mir-6805, hsa-mir-6806, hsa-mir-6812, hsa-mir-6813, hsa-mir-6814, hsa-mir-6816, hsa-mir-6818, hsa-mir-6819, hsa-mir-6822, hsa-mir-6824, hsa-mir-6825, hsa-mir-6827, hsa-mir-6829, hsa-mir-6830,
hsa-mir-6831, hsa-mir-6832, hsa-mir-6835, hsa-mir-6836, hsa-mir-6837, hsa-mir-6840, hsa-mir-6844, hsa-mir-6847, hsa-mir-6848, hsa-mir-6850, hsa-mir-6852, hsa-mir-6853, hsa-mir-6854, hsa-mir-6855, hsa-mir-6856, hsa-mir-6857, hsa-mir-6858, hsa-mir-6859-1, hsa-mir-6859-3, hsa-mir-6861, hsa-mir-6864, hsa-mir-6865, hsa-mir-6866, hsa-mir-6870, hsa-mir-6874,
hsa-mir-6877, hsa-mir-6879, hsa-mir-6882, hsa-mir-6883, hsa-mir-6885, hsa-mir-6888, hsa-mir-6889, hsa-mir-6891, hsa-mir-6893, hsa-mir-6894, hsa-mir-6895, hsa-mir-7-1, hsa-mir-7106, hsa-mir-7108, hsa-mir-7111, hsa-mir-7113, hsa-mir-7114, hsa-mir-7150, hsa-mir-7152, hsa-mir-7157, hsa-mir-7161, hsa-mir-744, hsa-mir-760, hsa-mir-762, hsa-mir-7704,
hsa-mir-7705, hsa-mir-7706, hsa-mir-7843, hsa-mir-7844, hsa-mir-7855, hsa-mir-7856, hsa-mir-7974, hsa-mir-7976, hsa-mir-7978, hsa-mir-8055, hsa-mir-8057, hsa-mir-8064, hsa-mir-8066, hsa-mir-8072, hsa-mir-8075, hsa-mir-8077, hsa-mir-873, hsa-mir-876, hsa-mir-877, hsa-mir-887, hsa-mir-922, hsa-mir-92a-1, hsa-mir-92b, hsa-mir-93, hsa-mir-940,
hsa-mir-941-1, hsa-mir-941-2, hsa-mir-941-3, hsa-mir-941-4, hsa-mir-941-5, hsa-mir-943, hsa-mir-95, hsa-mir-96, hsa-mir-99b
